VPS53
Homo sapiens, Enrichr library BioPlex 2017

Set type: proteins that physically interact with the named protein or belong to its complex
Resource: http://bioplex.hms.harvard.edu/

Genes (13):
- CCDC40 (coiled-coil domain 40 molecular ruler complex subunit)
- EXOC6 (exocyst complex component 6)
- BSG (basigin (Ok blood group))
- VPS54 (VPS54 subunit of GARP complex)
- PRAF2 (PRA1 domain family member 2)
- EIPR1 (EARP complex and GARP complex interacting protein 1)
- DTNBP1 (dystrobrevin binding protein 1)
- PSMD7 (proteasome 26S subunit, non-ATPase 7)
- VPS50 (VPS50 subunit of EARP/GARPII complex)
- CEP170 (centrosomal protein 170)
- SYCE3 (synaptonemal complex central element protein 3)
- SNAP29 (synaptosome associated protein 29)
- EXOC1 (exocyst complex component 1)
